Disease: Yellow-brown discoloration of the teeth
Species: Homo sapiens
Database: DisGeNET, all sources
UMLS: C1863008
Class: Finding

Score 0.1 to 0.3 (7):
- ITGB6 (integrin subunit beta 6)
- TRIP11 (thyroid hormone receptor interactor 11)
- ENAM (enamelin)
- FAM20A (FAM20A golgi associated secretory pathway pseudokinase)
- ROGDI (rogdi atypical leucine zipper)
- RELT (RELT TNF receptor)
- SLC13A5 (solute carrier family 13 member 5)
